rRNA (uridine-N3-)-methyltransferase activity
Aspergillus nidulans FGSC A4, Gene Ontology annotations

Catalysis of the reaction: S-adenosyl-L-methionine + rRNA = S-adenosyl-L-homocysteine + rRNA containing N3-methyluridine.

Identifier: GO:0070042
Parent terms: is a N-methyltransferase activity; is a rRNA (uridine) methyltransferase activity
Aspect: molecular function
Evidence codes: IBA biological aspect of ancestor; IEA electronic annotation

Genes annotated directly (1):
- ANIA_08849 (25S rRNA (uracil2634-N3)-methyltransferase): enables, IBA; IEA
